regulation of kainate selective glutamate receptor signaling pathway
Mus musculus, Gene Ontology annotations

Any process that modulates the frequency, rate or extent of the kainate selective glutamate receptor signaling pathway.

Identifier: GO:0106426
Parent terms: is a regulation of glutamate receptor signaling pathway
Regulates: regulates kainate selective glutamate receptor signaling pathway
Aspect: biological process
Evidence codes: ISO sequence orthology

Genes annotated directly (2):
- Grip1 (glutamate receptor interacting protein 1): involved in, ISO
- Pick1 (protein interacting with C kinase 1): involved in, ISO
